Organism: Xenopus tropicalis
Source: Alliance of Genome Resources disease annotations
Evidence codes: IEA electronic annotation

Associated genes (1):
- gpt2 (glutamic-pyruvate transaminase (alanine aminotransferase) 2): implicated via orthology, IEA based on GPT2 (Hsa)

Disease: neurodevelopmental disorder with spastic paraplegia and microcephaly
An amino acid metabolic disorder characterized delayed psychomotor development with delayed walking, moderately to severely impaired intellectual development, and poor or absent speech that has material basis in homozygous or compound heterozygous mutation in the GPT2 gene on chromosome 16q11.2. Postnatal microcephaly and spastic paraplegia are also common.
Identifier: DOID:0070542
Synonyms: autosomal recessive mental retardation 49; glutamate pyruvate transaminase 2 deficiency; GPT2 deficiency; GPT2-RELATED CONDITION; GPT2-RELATED NEURODEVELOPMENTAL DISORDER; MRT49
Parent terms: is a autosomal recessive intellectual developmental disorder; is a amino acid metabolic disorder
